positive regulation of filamentous growth of a population of unicellular organisms in response to heat
Candida tropicalis MYA-3404, Gene Ontology annotations

Any process that activates or increases the frequency, rate or extent of filamentous growth of a population of unicellular organisms in response to heat.

Identifier: GO:1900433
Synonyms: up regulation of filamentous growth of a population of unicellular organisms in response to heat; up-regulation of filamentous growth of a population of unicellular organisms in response to heat; upregulation of filamentous growth of a population of unicellular organisms in response to heat
Parent terms: is a positive regulation of response to stimulus; is a positive regulation of filamentous growth of a population of unicellular organisms; is a regulation of filamentous growth of a population of unicellular organisms in response to heat
Regulates: positively regulates filamentous growth of a population of unicellular organisms in response to heat
Aspect: biological process
Evidence codes: IEA electronic annotation

Genes annotated directly: acts upstream of or within, IEA (6):
- GPA2 (guanine nucleotide-binding protein subunit alpha)
- SNF5 (Snf5p)
- CBK1 (serine/threonine protein kinase)
- SRV2 (adenylate cyclase-binding protein)
- HMS1 (Hms1p)
- RAS1 (Ras family GTPase)
